Organism: Homo sapiens
Source: miEAA, miRTarBase mature

microRNAs (1):
- hsa-miR-124-3p

microRNA set: VIT
